Organism: Drosophila melanogaster
Source: FlyBase metabolic pathways

Members (17):
CG5214, Dld, Fum1, Idh3a, Idh3b, Idh3g, kdn, mAcon1, Mdh2, Ogdh, Scsalpha1, ScsbetaA, ScsbetaG, SdhA, SdhB, SdhC, SdhD

Pathway: Tricarboxylic acid (tca) cycle (TCACY)
Identifier: FBgg0002103
Parent terms: subgroup of Energy metabolism (ENERM)
